regulation of retrograde transport, endosome to Golgi (GO:1905279)
Mus musculus, miEAA, GO Annotations indirect mature

microRNAs (3):
mmu-miR-205-5p mmu-miR-223-3p mmu-miR-324-3p
